# PMC5570667-NIHMS890365-supplement-supp table1.xlsx-SASP Genes - MMTV-HER2 tumors-SASP Gene 20 Reads In Any Sample ERBB2

Organism: Homo sapiens
Source: Enrichr library Rummagene kinases
Set type: gene sets mined from supplementary tables of open-access papers
Resource: https://rummagene.com/

Genes (79):
- LAMA5 (laminin subunit alpha 5)
- COL6A1 (collagen type VI alpha 1 chain)
- CXCL3 (C-X-C motif chemokine ligand 3)
- CXCL12 (C-X-C motif chemokine ligand 12)
- PLAT (plasminogen activator, tissue type)
- PLAUR (plasminogen activator, urokinase receptor)
- LAMA2 (laminin subunit alpha 2)
- SERPINE1 (serpin family E member 1)
- COL4A2 (collagen type IV alpha 2 chain)
- CCL13 (C-C motif chemokine ligand 13)
- IL15 (interleukin 15)
- COL3A1 (collagen type III alpha 1 chain)
- COL18A1 (collagen type XVIII alpha 1 chain)
- IGF2BP2 (insulin like growth factor 2 mRNA binding protein 2)
- NOS3 (nitric oxide synthase 3)
- PLAU (plasminogen activator, urokinase)
- TIMP2 (TIMP metallopeptidase inhibitor 2)
- IL6ST (interleukin 6 cytokine family signal transducer)
- COL1A2 (collagen type I alpha 2 chain)
- IGFBP5 (insulin like growth factor binding protein 5)
- IL7 (interleukin 7)
- COL2A1 (collagen type II alpha 1 chain)
- SERPINB2 (serpin family B member 2)
- CCL3L1 (C-C motif chemokine ligand 3 like 1)
- MMP14 (matrix metallopeptidase 14)
- COL10A1 (collagen type X alpha 1 chain)
- TIMP1 (TIMP metallopeptidase inhibitor 1)
- CXCL5 (C-X-C motif chemokine ligand 5)
- MMP13 (matrix metallopeptidase 13)
- CSF3 (colony stimulating factor 3)
- NRG1 (neuregulin 1)
- MIF (macrophage migration inhibitory factor)
- VEGFA (vascular endothelial growth factor A)
- IGFBP4 (insulin like growth factor binding protein 4)
- CCL18 (C-C motif chemokine ligand 18)
- CCL20 (C-C motif chemokine ligand 20)
- TNFRSF1B (TNF receptor superfamily member 1B)
- LAMC1 (laminin subunit gamma 1)
- NOS2 (nitric oxide synthase 2)
- LAMA3 (laminin subunit alpha 3)
- COL5A1 (collagen type V alpha 1 chain)
- CTSB (cathepsin B)
- TNFRSF11B (TNF receptor superfamily member 11b)
- IGFBP7 (insulin like growth factor binding protein 7)
- ANG (angiogenin)
- CCL2 (C-C motif chemokine ligand 2)
- NGF (nerve growth factor)
- FN1 (fibronectin 1)
- COL4A1 (collagen type IV alpha 1 chain)
- CCL11 (C-C motif chemokine ligand 11)
- LAMB3 (laminin subunit beta 3)
- IL1B (interleukin 1 beta)
- HGF (hepatocyte growth factor)
- COL11A1 (collagen type XI alpha 1 chain)
- IGFBP6 (insulin like growth factor binding protein 6)
- FGF2 (fibroblast growth factor 2)
- CXCL6 (C-X-C motif chemokine ligand 6)
- CCL25 (C-C motif chemokine ligand 25)
- CCL3 (C-C motif chemokine ligand 3)
- COL1A1 (collagen type I alpha 1 chain)
- IGFBP3 (insulin like growth factor binding protein 3)
- CXCL2 (C-X-C motif chemokine ligand 2)
- CXCL11 (C-X-C motif chemokine ligand 11)
- CXCL1 (C-X-C motif chemokine ligand 1)
- LAMB2 (laminin subunit beta 2)
- MMP3 (matrix metallopeptidase 3)
- IL1A (interleukin 1 alpha)
- CCL8 (C-C motif chemokine ligand 8)
- PGF (placental growth factor)
- CCL3L3 (C-C motif chemokine ligand 3 like 3)
- EGFR (epidermal growth factor receptor)
- TNFRSF1A (TNF receptor superfamily member 1A)
- MMP10 (matrix metallopeptidase 10)
- LAMB1 (laminin subunit beta 1)
- COL5A2 (collagen type V alpha 2 chain)
- FGF7 (fibroblast growth factor 7)
- LAMA1 (laminin subunit alpha 1)
- MMP12 (matrix metallopeptidase 12)
- ICAM1 (intercellular adhesion molecule 1)

Study: PMC5570667
